Set: PMC4312014-pone.0117522.s010.xls-Down 1 5-Gene Symbol
Species: Homo sapiens
Database: Enrichr library Rummagene signatures
Study: PMC4312014
Set type: gene sets mined from supplementary tables of open-access papers
Resource: https://rummagene.com/

Labelled down (40):
ALG11, ARHGAP11A, ATAD2, BRCA1, BRCA2, CDC6, CERS6, CLSPN, DSCC1, EEIG2, ERCC6L, EXO1, FANCC, FST, GDF6, HELLS, INHBA, KCTD14, KIF14, MCM10, MCM4, MIS18A, PKP2, PTX3, RAD54L,
RFC1, RSPO3, SECISBP2, SGO1, SHISA3, SLFN11, SLFN13, SORT1, STEAP2, TCF19, TFAM, TGFB2, TOX, UHRF1, YAP1
